# mmu-miR-720

Organism: Mus musculus
Source: Enrichr library miRTarBase 2017
Set type: experimentally supported targets of a microRNA
Resource: http://mirtarbase.mbc.nctu.edu.tw/

Genes (9):
Agap1 Ammecr1 Chst15 Hlcs Pon2 Ppp6r1 Sft2d3 Sh3bgrl Zdhhc24
